Gene list: RNA polymerase II transcription factor binding (GO:0001085)
Species: Saccharomyces cerevisiae
Database: YeastEnrichr library GO Molecular Function 2018
Set type: genes annotated to a Gene Ontology molecular function

Genes (38):
ADR1 BMH1 CBF1 CUP9 FKH2 GAL11 GAL4 GAL80 GCR2 GRX3 GRX4 HAP4 MCM1 MED2 MET28 MET32 MOT3 NRG1 NRG2 PGD1 RGR1 RPA12 RTG3 SFL1 SIN4
SKO1 SNF2 SNF5 SPT15 SRB7 SUT1 SUT2 SWI1 TAF12 TAF4 TAF6 TEC1 THI3
